dorsal fin radial
Danio rerio, ZFIN single-gene phenotypes, by affected structure or process

Internal skeletal supports of the dorsal fin.

Identifier: ZFA:0001647
Synonyms: dorsal fin radials
Parent terms: is a radial
Child terms with annotated genes: dorsal fin proximal radial (1)
Aspect: zebrafish anatomy

Genes whose perturbation gives this phenotype (1):
- gdf5 (growth differentiation factor 5): (truncated) gdf5<uu3703/uu3703> (AB) ZDB-PUB-210710-11
